Organism: Homo sapiens
Source: Harmonizome dataset Kinase Library Serine Threonine Kinome Atlas
Set type: kinase
Association: substrate-kinase associations from high-thorughput phosphoproteomics data
Measurement: protein phosphorylation by PSPA

Genes (100):
RASSF1, HEXIM1, OSBPL5, RRAD, TTC39B, TP53RK, TRIM17, BTK, PRICKLE3, TOR4A, RNF217, WNK1, PLXNB1, SCAF1, TBC1D4, UBE2O, KIF2A, BRCA1, KIF27, KIF23, MKI67, TRA2A, PDE3A, PDE3B, BAHD1,
TRPS1, CREBZF, PRRT3, CCDC120, CRACR2B, ALKBH5, THOC5, CDC42BPA, FRMD4B, GATA3, RPS6, FLJ22184, DMXL1, OXR1, MVD, P3H3, SOX9, SRSF2, AKAP9, NEO1, ATR, ARHGAP9, DEPDC5, S1PR1, SLC8B1,
CEP128, PRKD1, RARA, SUPT16H, HBP1, GRK7, GPR15, MAP3K11, RARG, PREX1, SECISBP2L, URI1, MIDEAS, ANKRD33B, PYGO2, USP35, ILDR1, CDCA2, ZFP91, CHKB, DSP, CHERP, AEBP2, KCNN2, MPIG6B,
ATOSB, PPP1R12A, EI24, SLX9, TWIST1, PFKFB2, SETD2, REM2, GRN, LARP4B, MYO1F, RALA, CDC25B, UBR5, SRRM1, SRRM2, PIANP, NUFIP2, MEPCE, KANK1, ASH1L, KCNJ16, DGAT1, KCNH2, MYO1E

Gene set: AKT3
v-akt murine thymoma viral oncogene homolog 3. The protein encoded by this gene is a member of the AKT, also called PKB, serine/threonine protein kinase family. AKT kinases are known to be regulators of cell signaling in response to insulin and growth factors. They are involved in a wide variety of biological processes including cell proliferation, differentiation, apoptosis, tumorigenesis, as well as glycogen synthesis and glucose uptake. This kinase has been shown to be stimulated by platelet-derived growth factor (PDGF), insulin, and insulin-like growth factor 1 (IGF1). Alternatively splice transcript variants encoding distinct isoforms have been described. [provided by RefSeq, Jul 2008] (NCBI Entrez Gene Database, 10000)
